LINC01471
Homo sapiens, Enrichr library lncHUB lncRNA Co-Expression

Set type: genes whose expression correlates most with the named gene across public RNA-seq samples
Resource: https://amp.pharm.mssm.edu/lnchub/

Genes (100):
AAMDC ACAT2 AKAP8L ALKAL2 AMHR2 ANKDD1A AS3MT ASB17 ASH2L ATXN7L2 BORCS7-ASMT C2CD2 CBLN3 CCDC69 CIMIP2B CLEC4M CLRN1 CYB5B CYP11A1 CYP17A1 CYP21A2 DAND5 DHCR7 DLK1 EBP
EDA ERG28 FAM43B FATE1 FDPS FDX1 FDXR FLYWCH2 GNRHR GRAMD1B GSTA3 HCRTR2 HMGCR HSPE1-MOB4 ING2 INHA KCNA4 KCNK3 KLHDC8B LILRB5 LMBR1L LONP1 LSS MAMSTR MAP3K15
MC2R MGARP MMAB MOB4 MRAP MSMO1 MVD MVK MYBPC3 NCLN NDN NDUFC1 NPTX2 NR5A1 NRK PEG3 PLBD2 PLD5 POR PORCN PPIF PPP2R1A PRKACA REXO1 RHBDD2
RNASE11 SCARB1 SERPINA5 SGSH SIGLEC11 SIRT4 SLC8B1 SMIM10L2A SPMIP5 SRRM3 ST8SIA5 STAR SUGP1 SULT2A1 TAFA4 TBXA2R TMEM120A TSPAN17 TXLNG WHRN ZDHHC19 ZNF189 ZNF275 ZNF616 ZNF836
